Gene list: Neuronal Ceroid-Lipofuscinoses
Species: Homo sapiens
Database: Enrichr library DisGeNET
Set type: genes associated with a disease
Resource: https://www.disgenet.org

Genes (38):
AGER, ARSG, ATP13A2, ATP5MC1, CALD1, CLCN3, CLCN6, CLN3, CLN5, CLN6, CLN8, CLN9, CTSD, CTSF, DNAH8, DNAJC5, DPYSL2, FBXL3, GAD1, GAD2, GRN, KCNMA1, KCTD7, LGALS1, MAPK13,
MAS1, MFSD8, NUCLEOLIN, PPP5C, PPT1, PPT2, PRCD, SGSH, SOD2, TAC1, TMEM106B, TPP1, ZDHHC15
